histone H3K4 dimethyltransferase activity
Drosophila melanogaster, Gene Ontology annotations

Catalysis of the reaction: L-lysyl4-[histone H3] + 2 S-adenosyl-L-methionine = 2 H+ + N6,N6-dimethyl-L-lysyl4-[histone H3] + 2 S-adenosyl-L-homocysteine. This reaction is the successive addition of two methyl groups to the unmethylated lysine residue at position 4 of histone H3, producing histone H3K4me2.

Identifier: GO:0140946
Synonyms: histone H3K4 dimethylase activity; histone lysine N-dimethyltransferase activity (H3-K4 specific)
Parent terms: is a histone H3K4 methyltransferase activity
Aspect: molecular function
Evidence codes: IEA electronic annotation; IMP mutant phenotype; ISS sequence or structural similarity

Genes annotated directly (3):
- Lpt (Lost PHDs of trr): enables, IMP PMID:35853502; IEA
- Set2 (SET domain containing 2): enables, ISS
- trr (trithorax-related): enables, IMP PMID:35853502
